branchiootorenal syndrome
Mus musculus, Rat Genome Database disease ontology annotations

A syndrome characterized by branchial arch anomalies (branchial fistulas, clefts, or cysts), hearing impairment, structural defects of the outer, middle, and inner ear, and renal abnormalities.

Identifier: DOID:14702
Synonyms: BOR syndrome; branchio-otorenal dysplasia; branchiootorenal dysplasia; BRANCHIOOTORENAL SPECTRUM DISORDERS; Branchio-Oto-Renal Syndrome; Branchio-Otorenal Syndrome
Parent terms: is a autosomal dominant disease; is a chromosomal disease; is a syndrome; is a Premature Aging; is a Multiple Abnormalities
Child terms with annotated genes: branchiootic syndrome (4); branchiootorenal syndrome 1 (2); branchiootorenal syndrome 2 (2); Otofaciocervical Syndrome 2 (1); Otofaciocervical Syndrome 1 (2); BRANCHIAL ARCH ABNORMALITIES, CHOANAL ATRESIA, ATHELIA, HEARING LOSS, AND HYPOTHYROIDISM SYNDROME (1)
Evidence codes: IAGP association of genotype and phenotype; ISO sequence orthology

Genes annotated directly (5):
- Clrn1 (clarin 1): ISO from ClinVar PMID:28492532
- Eya1 (EYA transcriptional coactivator and phosphatase 1): IAGP from MouseDO; ISO from ClinVar PMID:10429368; ISO from CTD PMID:12834866; 3 more
- Six1 (sine oculis-related homeobox 1): IAGP from MouseDO; IAGP PMID:19389353; ISO from CTD; 4 more
- Six5 (sine oculis-related homeobox 5): ISO from CTD
- Tfap2a (transcription factor AP-2, alpha): ISO from CTD PMID:19685247

Further genes annotated to more specific terms (5):
Greb1l, Glo1, Kmt2d, Pax1, Scn5a
